GO term: positive regulation of intracellular mRNA localization
Species: Bos taurus
Database: Gene Ontology annotations
Description: Any process that activates or increases the frequency, rate or extent of intracellular mRNA localization.
Identifier: GO:1904582
Synonyms: positive regulation of establishment and maintenance of intracellular RNA localization; positive regulation of intracellular mRNA localisation; positive regulation of mRNA localization, intracellular; up regulation of establishment and maintenance of intracellular RNA localization; up regulation of intracellular mRNA localisation; up regulation of intracellular mRNA localization
Parent terms: is a positive regulation of biological process; is a regulation of intracellular mRNA localization
Regulates: positively regulates intracellular mRNA localization
Aspect: biological process
Evidence codes: IEA electronic annotation; ISS sequence or structural similarity

Genes annotated directly (2):
- DHX36 (DEAH-box helicase 36): involved in, ISS
- ZFP36 (ZFP36 ring finger protein): involved in, IEA; ISS
